Organism: Homo sapiens
Source: TFLink, small- and large-scale evidence (part 1 of 4)

Targets (12792):
A2M, AAAS, AADAT, AAK1, AAMDC, AAMP, AANAT, AAR2, AARD, AARS1, AARS2, AARSD1, AASDH, AASDHPPT, AASS, AATF, ABCA1, ABCA10, ABCA2, ABCA3, ABCA4, ABCA5, ABCA6, ABCA7, ABCA8,
ABCA9, ABCB1, ABCB10, ABCB6, ABCB8, ABCB9, ABCC1, ABCC10, ABCC3, ABCC4, ABCC5, ABCC9, ABCD1, ABCD2, ABCD3, ABCD4, ABCF1, ABCF2, ABCF3, ABCG1, ABCG2, ABHD1, ABHD11, ABHD12, ABHD13,
ABHD14A, ABHD14A-ACY1, ABHD14B, ABHD15, ABHD16A, ABHD17A, ABHD17B, ABHD17C, ABHD18, ABHD2, ABHD3, ABHD4, ABHD5, ABHD6, ABHD8, ABI1, ABI2, ABI3, ABI3BP, ABITRAM, ABL1, ABL2, ABLIM1, ABLIM2, ABLIM3,
ABR, ABRACL, ABRAXAS1, ABRAXAS2, ABT1, ABTB1, ABTB2, ABTB3, ACAA1, ACAA2, ACACA, ACAD10, ACAD11, ACAD8, ACAD9, ACADL, ACADM, ACADS, ACADSB, ACADVL, ACAN, ACAP1, ACAP2, ACAP3, ACAT1,
ACAT2, ACBD4, ACBD5, ACBD6, ACBD7, ACCS, ACD, ACE, ACER2, ACHE, ACIN1, ACKR2, ACLY, ACO1, ACO2, ACOT11, ACOT12, ACOT13, ACOT7, ACOT8, ACOT9, ACOX2, ACOX3, ACOXL, ACP1,
ACP2, ACP3, ACP5, ACRBP, ACSBG1, ACSF2, ACSF3, ACSL1, ACSL3, ACSL4, ACSL6, ACSM3, ACSS1, ACSS2, ACTA1, ACTA2, ACTB, ACTG1, ACTL6A, ACTMAP, ACTN1, ACTN3, ACTN4, ACTR10, ACTR1A,
ACTR2, ACTR3, ACTR5, ACTR6, ACTR8, ACTRT3, ACVR1, ACVR1B, ACVR1C, ACVR2A, ACVR2B, ACVRL1, ACY1, ACYP2, ADA2, ADAD1, ADAM10, ADAM12, ADAM15, ADAM17, ADAM19, ADAM22, ADAM28, ADAM8, ADAM9,
ADAMTS1, ADAMTS10, ADAMTS14, ADAMTS15, ADAMTS18, ADAMTS19, ADAMTS2, ADAMTS3, ADAMTS6, ADAMTS7, ADAMTSL1, ADAMTSL4, ADAMTSL5, ADAP1, ADAP2, ADAR, ADARB1, ADARB2, ADAT1, ADAT2, ADAT3, ADCK1, ADCK5, ADCY1, ADCY10,
ADCY2, ADCY3, ADCY4, ADCY5, ADCY6, ADCY7, ADCY8, ADCY9, ADCYAP1, ADD1, ADD2, ADD3, ADGB, ADGRA2, ADGRB1, ADGRB2, ADGRB3, ADGRD1, ADGRD2, ADGRE2, ADGRE3, ADGRE5, ADGRF3, ADGRF4, ADGRG1,
ADGRG3, ADGRG5, ADGRG7, ADGRL1, ADGRL2, ADGRL4, ADGRV1, ADH5, ADH7, ADHFE1, ADIPOR1, ADIPOR2, ADISSP, ADK, ADM, ADM2, ADM5, ADNP, ADNP2, ADO, ADORA1, ADORA2A, ADORA3, ADPGK, ADPRH,
ADPRM, ADPRS, ADRA1A, ADRA1B, ADRA1D, ADRA2A, ADRA2B, ADRA2C, ADRM1, ADSL, ADSS1, ADSS2, ADTRP, AEBP1, AEBP2, AFAP1, AFAP1L1, AFDN, AFF1, AFF2, AFF3, AFF4, AFG1L, AFG2A, AFG2B,
AFG3L2, AFMID, AFTPH, AGA, AGAP1, AGAP2, AGAP3, AGBL3, AGBL5, AGFG1, AGFG2, AGK, AGL, AGO1, AGO2, AGO3, AGPAT1, AGPAT2, AGPAT3, AGPAT5, AGPS, AGRN, AGRP, AGT, AGTPBP1,
AHCTF1, AHCY, AHCYL1, AHCYL2, AHDC1, AHI1, AHNAK, AHR, AHRR, AHSA1, AHSA2P, AIDA, AIF1, AIF1L, AIFM1, AIFM3, AIG1, AIM2, AIMP2, AIP, AIRIM, AJM1, AJUBA, AK1, AK2,
AK3, AK4, AK5, AK6, AK7, AK8, AK9, AKAIN1, AKAP1, AKAP10, AKAP11, AKAP12, AKAP13, AKAP17A, AKAP19, AKAP3, AKAP5, AKAP6, AKAP7, AKAP8, AKAP8L, AKAP9, AKIP1, AKIRIN1, AKIRIN2,
AKNA, AKNAD1, AKR1A1, AKR1B1, AKR1C3, AKR1D1, AKR1E2, AKR7A2, AKR7L, AKT1, AKT1S1, AKT2, AKT3, AKTIP, ALAD, ALAS1, ALCAM, ALDH16A1, ALDH18A1, ALDH1A1, ALDH1A2, ALDH1B1, ALDH1L1, ALDH3A1, ALDH3A2,
ALDH3B1, ALDH3B2, ALDH4A1, ALDH5A1, ALDH6A1, ALDH7A1, ALDH9A1, ALDOA, ALG1, ALG10, ALG10B, ALG11, ALG12, ALG13, ALG14, ALG1L2, ALG2, ALG3, ALG5, ALG8, ALG9, ALK, ALKAL1, ALKBH1, ALKBH2,
ALKBH3, ALKBH4, ALKBH5, ALKBH7, ALKBH8, ALMS1, ALOX12B, ALOX15, ALOX5AP, ALOXE3, ALPK1, ALPK2, ALPP, ALS2, ALYREF, AMACR, AMBRA1, AMD1, AMDHD1, AMER1, AMFR, AMIGO1, AMIGO2, AMIGO3, AMMECR1,
AMMECR1L, AMN, AMN1, AMOT, AMOTL2, AMPD2, AMPD3, AMZ2, ANAPC1, ANAPC11, ANAPC13, ANAPC15, ANAPC16, ANAPC2, ANAPC5, ANAPC7, ANG, ANGEL1, ANGEL2, ANGPT1, ANGPT2, ANGPT4, ANGPTL1, ANGPTL2, ANHX,
ANK2, ANK3, ANKAR, ANKFY1, ANKH, ANKHD1, ANKHD1-EIF4EBP3, ANKIB1, ANKK1, ANKLE1, ANKLE2, ANKMY1, ANKMY2, ANKRD1, ANKRD10, ANKRD11, ANKRD12, ANKRD13A, ANKRD13B, ANKRD13C, ANKRD13C-DT, ANKRD13D, ANKRD16, ANKRD17, ANKRD18B,
ANKRD2, ANKRD22, ANKRD23, ANKRD24, ANKRD26, ANKRD27, ANKRD28, ANKRD29, ANKRD31, ANKRD33, ANKRD33B, ANKRD34A, ANKRD35, ANKRD36, ANKRD36B, ANKRD36C, ANKRD37, ANKRD39, ANKRD40, ANKRD42, ANKRD44, ANKRD46, ANKRD50, ANKRD52, ANKRD53,
ANKRD54, ANKRD55, ANKRD6, ANKRD60, ANKRD62, ANKRD63, ANKRD9, ANKS1A, ANKS1B, ANKS3, ANKS6, ANKUB1, ANKZF1, ANLN, ANO1, ANO10, ANO3, ANO4, ANO6, ANO7, ANO8, ANO9, ANP32A, ANP32B, ANP32E,
ANPEP, ANTKMT, ANTXR1, ANTXR2, ANTXRL, ANXA1, ANXA11, ANXA2, ANXA2R, ANXA3, ANXA4, ANXA5, ANXA6, ANXA7, ANXA9, AOAH, AOPEP, AOX1, AP1AR, AP1B1, AP1G1, AP1M1, AP1S2, AP1S3, AP2A1,
AP2A2, AP2B1, AP2M1, AP2S1, AP3B1, AP3B2, AP3D1, AP3M1, AP3M2, AP3S1, AP3S2, AP4B1, AP4E1, AP4M1, AP4S1, AP5B1, AP5M1, AP5S1, AP5Z1, APAF1, APBA1, APBA2, APBA3, APBB1, APBB1IP,
APBB2, APBB3, APC, APC2, APCDD1, APEH, APEX1, APEX2, APH1A, APH1B, API5, APIP, APLF, APLN, APLP2, APMAP, APOB, APOBEC3A, APOBEC3B, APOBEC3G, APOBEC3H, APOBR, APOC2, APOC3, APOC4,
APOD, APOL2, APOL4, APOL6, APOLD1, APOM, APOO, APOOL, APP, APPBP2, APPL1, APPL2, APRT, APTX, AQP11, AQP3, AQP6, AQR, AR, ARAP1, ARAP2, ARAP3, ARB2A, ARC, AREL1,
ARF1, ARF3, ARF4, ARF6, ARFGAP1, ARFGAP2, ARFGAP3, ARFGEF1, ARFGEF2, ARFGEF3, ARFIP1, ARFIP2, ARFRP1, ARG2, ARGLU1, ARHGAP1, ARHGAP10, ARHGAP12, ARHGAP15, ARHGAP17, ARHGAP19, ARHGAP20, ARHGAP21, ARHGAP22, ARHGAP23,
ARHGAP24, ARHGAP25, ARHGAP26, ARHGAP27, ARHGAP28, ARHGAP29, ARHGAP30, ARHGAP31, ARHGAP33, ARHGAP35, ARHGAP39, ARHGAP4, ARHGAP40, ARHGAP42, ARHGAP44, ARHGAP45, ARHGAP5, ARHGAP6, ARHGAP9, ARHGDIA, ARHGDIB, ARHGDIG, ARHGEF1, ARHGEF10, ARHGEF11,
ARHGEF12, ARHGEF16, ARHGEF17, ARHGEF18, ARHGEF19, ARHGEF2, ARHGEF25, ARHGEF28, ARHGEF3, ARHGEF33, ARHGEF37, ARHGEF38, ARHGEF39, ARHGEF4, ARHGEF40, ARHGEF6, ARHGEF7, ARHGEF9, ARID1A, ARID1B, ARID2, ARID3A, ARID3B, ARID3C, ARID4A,
ARID4B, ARID5A, ARID5B, ARIH1, ARIH2, ARIH2OS, ARK2C, ARK2N, ARL1, ARL13B, ARL14EP, ARL14EPL, ARL15, ARL16, ARL2, ARL2-SNX15, ARL2BP, ARL3, ARL4A, ARL4C, ARL4D, ARL5A, ARL5B, ARL5C, ARL6,
ARL6IP1, ARL6IP4, ARL6IP5, ARL6IP6, ARL8A, ARL8B, ARMC1, ARMC10, ARMC2, ARMC5, ARMC6, ARMC7, ARMC8, ARMC9, ARMCX1, ARMCX4, ARMCX5, ARMH1, ARMH3, ARMH4, ARNT, ARNT2, ARPC1A, ARPC1B, ARPC2,
ARPC3, ARPC4, ARPC4-TTLL3, ARPC5, ARPC5L, ARPIN, ARPIN-AP3S2, ARPP19, ARPP21, ARRB1, ARRB2, ARRDC1, ARRDC2, ARRDC3, ARRDC4, ARSA, ARSB, ARSG, ARSK, ART1, ART3, ART5, ARV1, ARVCF, ARX,
ASAH1, ASAP1, ASAP2, ASAP3, ASB1, ASB10, ASB16, ASB17, ASB18, ASB2, ASB3, ASB5, ASB6, ASB7, ASB8, ASCC1, ASCC2, ASCC3, ASDURF, ASF1A, ASF1B, ASGR1, ASGR2, ASH1L, ASH2L,
ASIC1, ASIC3, ASIC4, ASIP, ASL, ASMTL, ASNS, ASNSD1, ASPA, ASPDH, ASPH, ASPHD1, ASPHD2, ASPM, ASPN, ASPNAT, ASPSCR1, ASRGL1, ASS1, ASTE1, ASTN2, ASXL1, ASXL2, ASXL3, ATAD1,
ATAD2, ATAD2B, ATAD3A, ATAD3B, ATAD5, ATAT1, ATE1, ATF1, ATF2, ATF3, ATF4, ATF5, ATF6, ATF7, ATF7-NPFF, ATF7IP, ATF7IP2, ATG10, ATG101, ATG12, ATG13, ATG14, ATG16L1, ATG16L2, ATG2A,
ATG2B, ATG3, ATG4A, ATG4B, ATG4C, ATG4D, ATG5, ATG7, ATG9A, ATG9B, ATIC, ATL1, ATL2, ATL3, ATM, ATMIN, ATN1, ATOH8, ATOSA, ATOSB, ATOX1, ATP10A, ATP10D, ATP11A, ATP11B,
ATP11C, ATP12A, ATP13A1, ATP13A2, ATP13A3, ATP13A4, ATP1A1, ATP1B1, ATP1B2, ATP1B3, ATP23, ATP2A1, ATP2A2, ATP2A3, ATP2B1, ATP2B2, ATP2B3, ATP2B4, ATP2C1, ATP4A, ATP5F1A, ATP5F1B, ATP5F1C, ATP5F1D, ATP5F1E,
ATP5IF1, ATP5MC1, ATP5MC2, ATP5ME, ATP5MF, ATP5MF-PTCD1, ATP5MG, ATP5MJ, ATP5MK, ATP5PD, ATP5PO, ATP6AP1, ATP6AP1L, ATP6V0A1, ATP6V0B, ATP6V0C, ATP6V0D1, ATP6V0D2, ATP6V0E1, ATP6V0E2, ATP6V1A, ATP6V1B1, ATP6V1B2, ATP6V1C1, ATP6V1C2,
ATP6V1D, ATP6V1E2, ATP6V1G1, ATP6V1G2, ATP6V1G2-DDX39B, ATP7A, ATP7B, ATP8A1, ATP8B2, ATP8B3, ATP8B4, ATP9B, ATPAF1, ATPAF2, ATPSCKMT, ATR, ATRAID, ATRIP, ATRN, ATRX, ATXN1, ATXN10, ATXN1L, ATXN2, ATXN2L,
ATXN3, ATXN7, ATXN7L1, ATXN7L2, ATXN7L3, ATXN7L3B, AUH, AUNIP, AUP1, AURKA, AURKAIP1, AURKB, AUTS2, AVEN, AVIL, AVPI1, AVPR1A, AVPR1B, AVPR2, AXDND1, AXIN1, AXIN2, AXL, AZI2, AZIN1,
AZIN2, AZU1, B2M, B3GALNT1, B3GALNT2, B3GALT4, B3GALT6, B3GAT3, B3GLCT, B3GNT2, B3GNT4, B3GNT5, B4GALNT1, B4GALNT2, B4GALT1, B4GALT2, B4GALT3, B4GALT4, B4GALT5, B4GALT6, B4GALT7, B4GAT1, B9D1, B9D2, BAALC,
BABAM1, BABAM2, BACE1, BACE2, BACH1, BACH2, BAD, BAG1, BAG2, BAG3, BAG4, BAG5, BAG6, BAHCC1, BAHD1, BAIAP2, BAIAP2L2, BAIAP3, BAK1, BAMBI, BANF1, BANK1, BANP, BAP1, BAP18,
BARD1, BARHL1, BARHL2, BARX2, BATF, BATF2, BATF3, BAX, BAZ1A, BAZ1B, BAZ2A, BAZ2B, BBC3, BBIP1, BBLN, BBOF1, BBS1, BBS10, BBS2, BBS4, BBX, BCAM, BCAP29, BCAP31, BCAR1,
BCAR3, BCAS2, BCAS3, BCAS4, BCAT1, BCAT2, BCCIP, BCDIN3D, BCKDHA, BCKDHB, BCKDK, BCL11A, BCL11B, BCL2, BCL2L1, BCL2L11, BCL2L12, BCL2L13, BCL2L2, BCL3, BCL6, BCL6B, BCL7A, BCL7B, BCL7C,
BCL9, BCL9L, BCLAF1, BCO1, BCO2, BCOR, BCORL1, BCR, BCS1L, BDH1, BDH2, BDKRB1, BDKRB2, BDNF, BEAN1, BECN1, BEGAIN, BEND3, BEND4, BEND6, BEST1, BEST3, BET1, BET1L, BFAR,
BFSP1, BFSP2, BGLAP, BHLHA15, BHLHE40, BICD1, BICD2, BICDL1, BICRA, BICRAL, BID, BIK, BIN1, BIN2, BIN3, BIRC2, BIRC3, BIRC6, BIVM, BIVM-ERCC5, BKGD, BLCAP, BLK, BLM, BLMH,
BLNK, BLOC1S2, BLOC1S3, BLOC1S5, BLOC1S5-TXNDC5, BLOC1S6, BLTP1, BLTP3A, BLVRB, BLZF1, BMAL1, BMAL2, BMF, BMI1, BMP1, BMP2K, BMP3, BMP6, BMP8A, BMP8B, BMPR1A, BMPR2, BMS1, BNC1, BNC2,
BNIP1, BNIP3, BNIP3L, BNIPL, BOC, BOD1, BOD1L1, BOLA1, BOLA3, BOP1, BORA, BORCS5, BORCS7, BORCS7-ASMT, BORCS8, BPGM, BPHL, BPI, BPNT1, BPNT2, BPTF, BRAF, BRAP, BRAT1, BRCA1,
BRCA2, BRCC3, BRD1, BRD10, BRD2, BRD3, BRD4, BRD8, BRD9, BRF1, BRF2, BRI3, BRINP1, BRINP2, BRIP1, BRIX1, BRK1, BRME1, BRMS1, BRMS1L, BROX, BRPF1, BRPF3, BRSK1, BRSK2,
BRWD1, BRWD3, BSCL2, BSDC1, BSG, BSN, BST1, BST2, BTAF1, BTBD1, BTBD19, BTBD2, BTBD3, BTBD6, BTBD8, BTBD9, BTC, BTD, BTF3, BTF3L4, BTG1, BTG2, BTG3, BTG4, BTK,
BTLA, BTNL9, BTRC, BUB1, BUB1B, BUB3, BUD13, BUD31, BYSL, BZW1, BZW2, C10orf105, C10orf143, C10orf53, C10orf67, C11orf21, C11orf24, C11orf65, C11orf68, C11orf71, C11orf86, C11orf91, C11orf96, C11orf97, C11orf98,
C12orf42, C12orf43, C12orf56, C12orf60, C12orf71, C12orf76, C14orf132, C14orf39, C14orf93, C15orf40, C15orf61, C15orf62, C16orf46, C16orf54, C16orf86, C16orf95, C17orf100, C17orf113, C17orf58, C17orf67, C17orf75, C18orf21, C18orf32, C18orf54, C19orf12,
C19orf25, C19orf38, C19orf44, C19orf47, C19orf48P, C19orf73, C19orf81, C1D, C1GALT1, C1GALT1C1, C1GALT1C1L, C1orf105, C1orf122, C1orf141, C1orf159, C1orf167, C1orf174, C1orf198, C1orf21, C1orf232, C1orf35, C1orf50, C1orf53, C1orf74, C1orf87,
C1QBP, C1QC, C1QL3, C1QTNF6, C1QTNF7, C1QTNF9, C1QTNF9B, C1R, C1RL, C1S, C2, C20orf141, C20orf203, C20orf204, C20orf96, C21orf58, C21orf91, C22orf23, C22orf46P, C2CD2L, C2CD3, C2CD4C, C2CD5, C2orf15, C2orf42,
C2orf68, C2orf69, C2orf76, C2orf81, C2orf92, C3, C3orf18, C3orf36, C3orf38, C3orf49, C3orf62, C3orf80, C3orf86P, C4orf17, C4orf33, C4orf36, C4orf46, C4orf51, C5, C5AR1, C5AR2, C5orf15, C5orf22, C5orf24, C5orf34,
C5orf52, C5orf63, C6orf120, C6orf141, C6orf163, C6orf47, C6orf52, C6orf62, C6orf89, C7orf25, C7orf57, C8G, C8orf33, C8orf44, C8orf48, C8orf58, C8orf82, C8orf88, C9, C9orf40, C9orf43, C9orf72, C9orf78, CA10, CA11,
CA12, CA13, CA14, CA5B, CA8, CAAP1, CAB39, CAB39L, CABCOCO1, CABIN1, CABLES1, CABYR, CACFD1, CACNA1A, CACNA1C, CACNA1D, CACNA1F, CACNA1G, CACNA1H, CACNA1S, CACNA2D3, CACNA2D4, CACNB1, CACNB3, CACNB4,
CACNG2, CACUL1, CACYBP, CAD, CADM1, CADM2, CADPS2, CAGE1, CALB2, CALCOCO1, CALCOCO2, CALD1, CALHM1, CALHM2, CALHM4, CALHM5, CALM1, CALM2, CALM3, CALML4, CALN1, CALR, CALR3, CALU, CALY,
CAMK1, CAMK1D, CAMK1G, CAMK2B, CAMK2D, CAMK2G, CAMK4, CAMKK1, CAMKK2, CAMKMT, CAMLG, CAMP, CAMSAP1, CAMSAP2, CAMSAP3, CAMTA1, CAMTA2, CAND1, CAND2, CANT1, CANX, CAP1, CAPG, CAPN1, CAPN10,
CAPN12, CAPN14, CAPN15, CAPN2, CAPN3, CAPN5, CAPN7, CAPNS1, CAPRIN1, CAPRIN2, CAPS2, CAPZA1, CAPZA2, CAPZB, CARD10, CARD11, CARD16, CARD19, CARD8, CARF, CARHSP1, CARINH, CARMIL1, CARMIL2, CARNMT1,
CARS1, CARS2, CASC3, CASD1, CASK, CASKIN2, CASP1, CASP10, CASP12, CASP2, CASP3, CASP4, CASP7, CASP8, CASP9, CASQ1, CAST, CASTOR1, CASTOR3P, CASZ1, CAT, CATSPER1, CATSPERD, CATSPERE, CATSPERG,
CATSPERQ, CATSPERT, CAV1, CAV2, CAVIN2, CAVIN3, CBARP, CBFA2T2, CBFA2T3, CBFB, CBL, CBLB, CBLL1, CBLN1, CBLN2, CBLN3, CBR1, CBR3, CBR4, CBX1, CBX2, CBX3, CBX5, CBX6, CBX8,
CBY1, CC2D1B, CC2D2A, CC2D2B, CCAR1, CCAR2, CCDC102A, CCDC102B, CCDC106, CCDC107, CCDC110, CCDC112, CCDC116, CCDC117, CCDC12, CCDC121, CCDC122, CCDC124, CCDC125, CCDC126, CCDC127, CCDC13, CCDC134, CCDC136, CCDC137,
CCDC138, CCDC14, CCDC140, CCDC141, CCDC142, CCDC146, CCDC148, CCDC149, CCDC15, CCDC150, CCDC159, CCDC163, CCDC167, CCDC169, CCDC17, CCDC170, CCDC171, CCDC174, CCDC175, CCDC18, CCDC183, CCDC184, CCDC186, CCDC187, CCDC191,
CCDC194, CCDC195, CCDC196, CCDC200, CCDC22, CCDC24, CCDC25, CCDC28A, CCDC28A-AS1, CCDC28B, CCDC3, CCDC30, CCDC32, CCDC33, CCDC34, CCDC38, CCDC42, CCDC43, CCDC47, CCDC51, CCDC57, CCDC59, CCDC6, CCDC61, CCDC62,
CCDC63, CCDC66, CCDC68, CCDC69, CCDC7, CCDC71, CCDC73, CCDC77, CCDC78, CCDC8, CCDC82, CCDC83, CCDC85A, CCDC85B, CCDC85C, CCDC86, CCDC87, CCDC88A, CCDC88B, CCDC88C, CCDC89, CCDC9, CCDC90B, CCDC91, CCDC92,
CCDC93, CCDC97, CCDC9B, CCER1, CCL1, CCL2, CCL22, CCL24, CCL26, CCL27, CCL28, CCL3, CCL3L1, CCL4, CCL4L1, CCL5, CCM2, CCN1, CCN2, CCN5, CCNA1, CCNA2, CCNB1, CCNB1IP1, CCNB2,
CCNB3, CCNC, CCND1, CCND2, CCND3, CCNDBP1, CCNE2, CCNF, CCNG1, CCNG2, CCNH, CCNI, CCNI2, CCNJL, CCNK, CCNL1, CCNL2, CCNO, CCNT1, CCNT2, CCNY, CCNYL1, CCP110, CCPG1, CCR1,
CCR10, CCR5, CCR6, CCR7, CCRL2, CCS, CCSAP, CCSER2, CCT2, CCT3, CCT4, CCT5, CCT6A, CCT6B, CCT7, CCT8, CCZ1, CCZ1B, CD109, CD151, CD163L1, CD164, CD164L2, CD180, CD19,
CD22, CD24, CD244, CD248, CD27, CD274, CD276, CD28, CD2AP, CD2BP2, CD300C, CD300LD, CD300LF, CD302, CD320, CD33, CD34, CD37, CD3E, CD40, CD44, CD46, CD47, CD48, CD53,
CD55, CD58, CD59, CD6, CD63, CD68, CD69, CD72, CD74, CD79A, CD79B, CD80, CD81, CD82, CD83, CD84, CD86, CD8A, CD9, CD99, CDADC1, CDAN1, CDC123, CDC14A, CDC14B,
CDC16, CDC20, CDC20B, CDC23, CDC25A, CDC25B, CDC25C, CDC26, CDC27, CDC37, CDC37L1, CDC40, CDC42, CDC42BPA, CDC42BPB, CDC42BPG, CDC42EP1, CDC42EP2, CDC42EP4, CDC42EP5, CDC42SE1, CDC42SE2, CDC45, CDC50A, CDC5L,
CDC7, CDC73, CDCA2, CDCA3, CDCA4, CDCA5, CDCA7, CDCA7L, CDCA8, CDCP2, CDH1, CDH11, CDH15, CDH17, CDH22, CDH23, CDH24, CDH5, CDH8, CDHR1, CDHR2, CDHR3, CDIN1, CDIP1, CDIPT,
CDK1, CDK11A, CDK11B, CDK12, CDK13, CDK14, CDK15, CDK16, CDK17, CDK19, CDK2, CDK20, CDK2AP1, CDK2AP2, CDK4, CDK5, CDK5R1, CDK5RAP1, CDK5RAP2, CDK5RAP3, CDK6, CDK8, CDK9, CDKAL1, CDKL1,
CDKL3, CDKL4, CDKN1A, CDKN1B, CDKN1C, CDKN2A, CDKN2AIP, CDKN2B, CDKN2C, CDKN2D, CDNF, CDON, CDPF1, CDR2, CDRT4, CDV3, CDYL, CDYL2, CEACAM1, CEACAM19, CEACAM21, CEACAM7, CEBPA, CEBPD, CEBPE,
CEBPG, CEBPZ, CECR2, CEL, CELA3B, CELF1, CELF2, CELF5, CELF6, CELSR1, CELSR2, CELSR3, CEMIP, CEMIP2, CEMP1, CENATAC, CEND1, CENPA, CENPB, CENPBD1P, CENPC, CENPE, CENPF, CENPH, CENPI,
CENPK, CENPL, CENPM, CENPN, CENPO, CENPP, CENPQ, CENPS, CENPS-CORT, CENPT, CENPU, CENPV, CENPW, CEP104, CEP112, CEP120, CEP126, CEP128, CEP131, CEP135, CEP15, CEP152, CEP162, CEP170, CEP19,
CEP192, CEP20, CEP250, CEP290, CEP295, CEP350, CEP41, CEP43, CEP44, CEP55, CEP57, CEP57L1, CEP63, CEP68, CEP70, CEP76, CEP78, CEP83, CEP85, CEP85L, CEP89, CEP95, CEP97, CEPT1, CERCAM,
CERK, CERS1, CERS2, CERS5, CERS6, CERT1, CES2, CETN3, CFAP100, CFAP119, CFAP157, CFAP161, CFAP184, CFAP20, CFAP206, CFAP20DC, CFAP210, CFAP221, CFAP251, CFAP276, CFAP298, CFAP298-TCP10L, CFAP299, CFAP300, CFAP36,
CFAP410, CFAP418, CFAP43, CFAP44, CFAP45, CFAP46, CFAP53, CFAP54, CFAP58, CFAP61, CFAP65, CFAP68, CFAP69, CFAP70, CFAP73, CFAP74, CFAP77, CFAP92, CFAP96, CFAP97, CFAP97D1, CFAP99, CFB, CFDP1, CFH,
CFL1, CFL2, CFLAR, CFP, CGAS, CGB7, CGGBP1, CGN, CGREF1, CGRRF1, CH25H, CHAC1, CHAC2, CHAF1A, CHAMP1, CHAT, CHCHD1, CHCHD10, CHCHD2, CHCHD3, CHCHD4, CHCHD5, CHCHD6, CHCHD7, CHCT1,
CHD1, CHD1L, CHD2, CHD3, CHD4, CHD5, CHD6, CHD7, CHD8, CHD9, CHEK1, CHEK2, CHERP, CHFR, CHI3L2, CHIC2, CHIT1, CHKA, CHKB, CHKB-CPT1B, CHLSN, CHML, CHMP1A, CHMP1B, CHMP2A,
CHMP2B, CHMP3, CHMP4B, CHMP5, CHMP6, CHMP7, CHN1, CHN2, CHORDC1, CHP1, CHPF, CHPF2, CHPT1, CHRAC1, CHRD, CHRM2, CHRM3, CHRNA1, CHRNA10, CHRNA3, CHRNA4, CHRNA5, CHRNA9, CHRNB2, CHRNE,
CHST1, CHST10, CHST11, CHST12, CHST15, CHST2, CHST3, CHST6, CHST7, CHST8, CHSY1, CHTF18, CHTF8, CHTOP, CHUK, CHURC1, CHURC1-FNTB, CIAO1, CIAO2A, CIAO2B, CIAO3, CIAPIN1, CIART, CIB1, CIB2,
CIBAR1, CIC, CIDEB, CIITA, CILK1, CILP2, CIMAP1A, CIMAP1C, CIMAP1D, CIMAP3, CIMIP1, CIMIP2B, CIMIP2C, CIMIP4, CIMIP6, CINP, CIP2A, CIPC, CIRBP, CIROZ, CIRSR, CISD1, CISD2, CISD3, CISH,
CIT, CITED1, CITED2, CIZ1, CKAP2, CKAP2L, CKAP5, CKB, CKLF, CKLF-CMTM1, CKM, CKS2, CLASP1, CLASP2, CLASRP, CLC, CLCC1, CLCF1, CLCN2, CLCN3, CLCN4, CLCN6, CLCNKA, CLDN1, CLDN10,
CLDN12, CLDN14, CLDN15, CLDN16, CLDN2, CLDN22, CLDN23, CLDN3, CLDN4, CLDN5, CLDN6, CLDN7, CLDND1, CLDND2, CLEC10A, CLEC12A, CLEC16A, CLEC17A, CLEC2B, CLEC2D, CLEC3B, CLEC7A, CLGN, CLHC1, CLIC1,
CLIC2, CLIC3, CLIC4, CLIC5, CLINT1, CLIP1, CLIP2, CLK1, CLK2, CLK3, CLMB, CLN3, CLN5, CLN6, CLN8, CLNK, CLNS1A, CLP1, CLPB, CLPP, CLPS, CLPSL2, CLPTM1, CLPTM1L, CLPX,
CLSPN, CLSTN1, CLSTN3, CLTA, CLTB, CLTC, CLTCL1, CLU, CLUH, CLVS1, CLVS2, CLXN, CLYBL, CMAS, CMC1, CMC2, CMC4, CMIP, CMKLR2, CMPK2, CMSS1, CMTM3, CMTM4, CMTM5, CMTM7,
CMTM8, CMTR1, CMYA5, CNBD2, CNBP, CNDP2, CNEP1R1, CNGA1, CNGA4, CNIH1, CNIH2, CNIH3, CNIH4, CNKSR1, CNKSR2, CNKSR3, CNNM2, CNNM3, CNNM4, CNOT1, CNOT10, CNOT11, CNOT12, CNOT2, CNOT4,
CNOT6, CNOT6L, CNOT7, CNOT8, CNOT9, CNP, CNPPD1, CNPY2, CNPY3, CNPY4, CNR1, CNR2, CNRIP1, CNST, CNTD1, CNTFR, CNTLN, CNTN2, CNTN4, CNTN5, CNTNAP2, CNTRL, CNTROB, COA1, COA3,
COA4, COA5, COA6, COA7, COA8, COASY, COBLL1, COCH, COG1, COG2, COG3, COG4, COG5, COG6, COG7, COG8, COIL, COL11A1, COL12A1, COL13A1, COL18A1, COL19A1, COL1A1, COL1A2, COL20A1,
COL21A1, COL24A1, COL25A1, COL27A1, COL2A1, COL4A1, COL4A3, COL4A4, COL5A2, COL6A1, COL6A2, COL6A3, COL6A5, COL8A1, COL9A2, COL9A3, COLEC10, COLGALT1, COLGALT2, COMMD1, COMMD10, COMMD2, COMMD3, COMMD3-BMI1, COMMD5,
COMMD6, COMMD7, COMMD8, COMMD9, COMP, COMT, COMTD1, COP1, COPA, COPB1, COPB2, COPE, COPG1, COPG2, COPRS, COPS2, COPS3, COPS4, COPS5, COPS6, COPS7A, COPS7B, COPS8, COPS9, COPZ1,
COQ10A, COQ10B, COQ3, COQ4, COQ6, COQ7, COQ8A, COQ8B, COQ9, CORO1A, CORO1B, CORO1C, CORO2A, CORO2B, CORO6, CORO7, CORO7-PAM16, COTL1, COX10, COX11, COX15, COX16, COX17, COX18, COX19,
COX20, COX4I1, COX5A, COX5B, COX6A1, COX7A1, COX7A2, COX7A2L, COX7B, COXFA4, COXFA4L3, CP, CPA1, CPA3, CPA4, CPAMD8, CPAP, CPE, CPEB2, CPEB3, CPEB4, CPED1, CPLANE1, CPLANE2, CPLX1,
CPM, CPNE1, CPNE2, CPNE3, CPNE4, CPNE5, CPNE8, CPOX, CPPED1, CPQ, CPS1, CPSF1, CPSF2, CPSF3, CPSF4, CPSF6, CPSF7, CPT1A, CPT2, CPTP, CPXM1, CR1, CR2, CRABP1, CRABP2,
CRACD, CRACR2A, CRACR2B, CRADD, CRAMP1, CRAT, CRB2, CRBN, CRCP, CREB1, CREB3, CREB3L1, CREB3L2, CREB3L3, CREB3L4, CREBBP, CREBL2, CREBRF, CREBZF, CREG1, CREG2, CRELD1, CRELD2, CREM, CRHR2,
CRIM1, CRIP1, CRIP2, CRIP3, CRIPAK, CRIPT, CRISPLD2, CRK, CRKL, CRLF1, CRLF2, CRLF3, CRLS1, CRMP1, CRNKL1, CROCC, CROT, CRPPA, CRTAP, CRTC1, CRTC2, CRTC3, CRX, CRY1, CRY2,
CRYAB, CRYBA2, CRYBB1, CRYBG1, CRYBG3, CRYGN, CRYL1, CRYM, CRYZ, CRYZL1, CS, CSAD, CSDE1, CSE1L, CSF1, CSF1R, CSF2, CSF2RB, CSF3, CSF3R, CSGALNACT1, CSGALNACT2, CSK, CSKMT, CSMD2,
CSN1S1, CSN3, CSNK1A1, CSNK1D, CSNK1E, CSNK1G1, CSNK1G2, CSNK1G3, CSNK2A1, CSNK2A2, CSNK2B, CSPG4, CSPG5, CSPP1, CSRNP1, CSRNP2, CSRNP3, CSRP1, CSRP2, CST5, CST7, CST9, CSTB, CSTF1, CSTF2,
CSTF2T, CSTPP1, CT62, CTBP1, CTBP2, CTBS, CTC1, CTCF, CTDP1, CTDSP1, CTDSP2, CTDSPL, CTDSPL2, CTF1, CTH, CTHRC1, CTIF, CTNNA1, CTNNA2, CTNNAL1, CTNNB1, CTNNBIP1, CTNNBL1, CTNND2, CTNS,
CTPS1, CTR9, CTRB2, CTRC, CTSA, CTSB, CTSC, CTSD, CTSE, CTSF, CTSG, CTSH, CTSK, CTSL, CTSS, CTSW, CTSZ, CTTN, CTTNBP2, CTTNBP2NL, CTU1, CTU2, CUEDC1, CUEDC2, CUL1,
CUL2, CUL3, CUL4A, CUL4B, CUL5, CUL7, CUL9, CUTA, CUTC, CUX1, CWC15, CWC22, CWC25, CWC27, CWF19L1, CWF19L2, CXCL1, CXCL14, CXCL16, CXCL2, CXCL8, CXCR3, CXCR4, CXCR6, CXorf38,
CXorf58, CXXC1, CXXC4, CXXC5, CYB561, CYB561A3, CYB561D1, CYB5A, CYB5B, CYB5D1, CYB5D2, CYB5R1, CYB5R2, CYB5R3, CYB5R4, CYB5R5, CYBA, CYBB, CYBC1, CYBRD1, CYC1, CYCS, CYFIP1, CYFIP2, CYGB,
CYLD, CYP17A1, CYP1A1, CYP1B1, CYP20A1, CYP24A1, CYP26A1, CYP26B1, CYP27A1, CYP27C1, CYP2C8, CYP2E1, CYP2R1, CYP2U1, CYP2W1, CYP39A1, CYP46A1, CYP4B1, CYP4F12, CYP4F2, CYP4F8, CYP4V2, CYP51A1, CYREN, CYRIA,
CYRIB, CYTH1, CYTH2, CYTH4, CYTIP, CYTL1, CZIB, D2HGDH, DAAM1, DAAM2, DAB1, DAB2, DAB2IP, DACT1, DACT3, DAD1, DAG1, DAGLA, DAGLB, DALRD3, DAP, DAP3, DAPK1, DAPK2, DAPK3,
DAPP1, DARS2, DAXX, DAZAP1, DAZAP2, DBF4, DBI, DBN1, DBNDD1, DBNDD2, DBNL, DBP, DBR1, DBT, DBX2, DCAF1, DCAF11, DCAF12, DCAF15, DCAF16, DCAF17, DCAF4, DCAF5, DCAF6, DCAF7,
DCAF8, DCAKD, DCBLD1, DCDC2, DCDC2C, DCK, DCLK2, DCLK3, DCLRE1A, DCLRE1B, DCLRE1C, DCN, DCP1A, DCP1B, DCP2, DCPH1, DCT, DCTD, DCTN1, DCTN2, DCTN3, DCTN4, DCTN5, DCTN6, DCTPP1,
DCUN1D1, DCUN1D2, DCUN1D3, DCUN1D4, DCXR, DDA1, DDAH1, DDAH2, DDB1, DDB2, DDHD1, DDHD2, DDI2, DDIAS, DDIT3, DDIT4, DDN, DDOST, DDR1, DDR2, DDX1, DDX10, DDX11, DDX17, DDX18,
DDX19A, DDX19B, DDX21, DDX23, DDX25, DDX27, DDX31, DDX39A, DDX39B, DDX3X, DDX4, DDX41, DDX42, DDX46, DDX47, DDX49, DDX5, DDX50, DDX51, DDX54, DDX55, DDX59, DDX6, DDX60L, DEAF1,
DECR1, DECR2, DEDD, DEF6, DEF8, DEFB115, DEGS1, DEGS2, DEK, DELE1, DEMA1, DENND10, DENND11, DENND1A, DENND1B, DENND1C, DENND2A, DENND2B, DENND2C, DENND2D, DENND3, DENND4A, DENND4B, DENND4C, DENND5A,
DENND5B, DENND6A, DENND6B, DENR, DEPDC5, DEPDC7, DEPP1, DEPTOR, DERA, DERL1, DERL2, DERL3, DERPC, DES, DESI1, DESI2, DET1, DEXI, DFFA, DFFB, DGAT1, DGAT2, DGCR2, DGCR6L, DGCR8,
DGKA, DGKB, DGKD, DGKE, DGKG, DGKH, DGKI, DGKQ, DGKZ, DGLUCY, DGUOK, DHCR24, DHCR7, DHDDS, DHDH, DHFR, DHFR2, DHODH, DHPS, DHRS1, DHRS11, DHRS12, DHRS13, DHRS3, DHRS4,
DHRS4L2, DHRS7, DHRS7B, DHRS7C, DHRS9, DHRSX, DHTKD1, DHX15, DHX29, DHX30, DHX33, DHX34, DHX35, DHX36, DHX37, DHX38, DHX40, DHX57, DHX8, DHX9, DIABLO, DIAPH1, DIAPH2, DIAPH3, DICER1,
DIDO1, DIMT1, DIO1, DIO2, DIP2A, DIP2B, DIP2C, DIP2C-AS1, DIPK1A, DIPK1B, DIPK2A, DIRAS1, DIRAS2, DIS3, DIS3L, DIS3L2, DISC1, DISP2, DISP3, DIXDC1, DKC1, DKFZp434P228, DKK2, DKK3, DKKL1,
DLAT, DLC1, DLD, DLEC1, DLEU1, DLG1, DLG2, DLG3, DLG4, DLG5, DLGAP2, DLGAP3, DLGAP4, DLGAP5, DLK1, DLL1, DLL3, DLST, DLX1, DLX2, DLX3, DLX4, DLX6, DMAC2L, DMAP1,
DMC1, DMD, DMGDH, DMKN, DMTF1, DMTN, DMWD, DMXL1, DMXL2, DNA2, DNAAF1, DNAAF10, DNAAF11, DNAAF3, DNAAF5, DNAAF8, DNAAF9, DNAH10OS, DNAH11, DNAH12, DNAH14, DNAH2, DNAH6, DNAH7, DNAH9,
DNAI1, DNAI3, DNAI4, DNAI7, DNAJA1, DNAJA2, DNAJA3, DNAJB1, DNAJB11, DNAJB12, DNAJB14, DNAJB2, DNAJB4, DNAJB5, DNAJB6, DNAJB8, DNAJB9, DNAJC1, DNAJC10, DNAJC11, DNAJC12, DNAJC13, DNAJC14, DNAJC15, DNAJC16,
DNAJC17, DNAJC18, DNAJC19, DNAJC2, DNAJC21, DNAJC24, DNAJC25, DNAJC25-GNG10, DNAJC27, DNAJC28, DNAJC3, DNAJC30, DNAJC4, DNAJC5, DNAJC6, DNAJC7, DNAL1, DNAL4, DNASE1, DNASE1L3, DNER, DNHD1, DNM1, DNM1L, DNM2,
DNM3, DNMBP, DNMT1, DNMT3A, DNMT3B, DNPEP, DNPH1, DNTTIP1, DNTTIP2, DOC2A, DOC2B, DOCK1, DOCK10, DOCK11, DOCK2, DOCK3, DOCK4, DOCK5, DOCK6, DOCK7, DOCK8, DOCK9, DOHH, DOK1, DOK2,
DOK3, DOK6, DOK7, DOLK, DOLPP1, DONSON, DOP1A, DOP1B, DORIP1, DOT1L, DPAGT1, DPCD, DPEP1, DPEP2, DPF1, DPF3, DPH1, DPH2, DPH3, DPH5, DPH6, DPH7, DPM1, DPM2, DPP10,
DPP4, DPP8, DPP9, DPT, DPY19L1, DPY19L2, DPY19L3, DPY19L4, DPY30, DPYD, DPYSL2, DPYSL3, DPYSL5, DR1, DRAM1, DRAM2, DRAP1, DRC1, DRC10, DRC12, DRC2, DRC3, DRC4, DRC8, DRC9,
DRD1, DRD2, DRD4, DRG1, DRG2, DRGX, DROSHA, DSC2, DSCC1, DSE, DSN1, DSP, DST, DSTN, DSTYK, DTD1, DTD2, DTL, DTNA, DTNB, DTNBP1, DTWD1, DTWD2, DTX2, DTX3,
DTX3L, DTYMK, DUS1L, DUS2, DUS3L, DUS4L, DUSP1, DUSP10, DUSP11, DUSP12, DUSP13B, DUSP14, DUSP15, DUSP16, DUSP18, DUSP19, DUSP2, DUSP22, DUSP23, DUSP28, DUSP3, DUSP4, DUSP5, DUSP6, DUSP7,
DUT, DUX4, DVL1, DVL2, DVL3, DXO, DYDC2, DYM, DYNAP, DYNC1H1, DYNC1I2, DYNC1LI2, DYNC2H1, DYNC2I1, DYNC2I2, DYNC2LI1, DYNLL1, DYNLRB1, DYNLRB2, DYNLT1, DYNLT2, DYNLT2B, DYNLT4, DYNLT5, DYRK1A,
DYRK1B, DYRK2, DYRK3, DYRK4, DYSF, DZANK1, DZIP1, DZIP1L, DZIP3, E2F2, E2F3, E2F4, E2F5, E2F6, E2F7, E2F8, E4F1, EAF2, EAPP, EARS2, EBF1, EBF2, EBF3, EBF4, EBI3,
EBLN2, EBPL, ECD, ECE1, ECE2, ECEL1, ECH1, ECHDC2, ECHS1, ECI1, ECI2, ECPAS, ECSIT, ECT2, EDC3, EDC4, EDDM13, EDEM1, EDEM2, EDEM3, EDF1, EDIL3, EDN1, EDN2, EDNRA

Transcription factor: FOXO1 (forkhead box O1)
